GO term: interleukin-13 receptor complex
Species: Macaca mulatta
Database: Gene Ontology annotations
Description: A protein complex that binds interleukin-13; consists of two chains, interleukin-13 receptor alpha1 chain and interleukin-4 receptor alpha chain.
Identifier: GO:0005898
Synonyms: IL-13 receptor complex
Parent terms: is a plasma membrane signaling receptor complex
Aspect: cellular component
Evidence codes: IEA electronic annotation

Genes annotated directly (3):
- IL13 (interleukin 13): part of, IEA
- IL13RA1 (interleukin 13 receptor subunit alpha 1): part of, IEA
- IL4R (interleukin 4 receptor): part of, IEA
